Organism: Danio rerio
Source: Gene Ontology annotations
Aspect: biological process
Evidence codes: IBA biological aspect of ancestor

Genes annotated directly (1):
- dalrd3 (DALR anticodon binding domain containing 3): involved in, IBA

GO term: tRNA C3-cytosine methylation
The process whereby a cytosine in a tRNA is methylated at position 3 of the cytosine.
Identifier: GO:0106217
Parent terms: is a tRNA methylation
